Organism: Homo sapiens
Source: Harmonizome dataset HMDB Metabolites of Enzymes
Set type: metabolite
Association: protein-metabolite associations by manual literature curation
Measurement: association by literature curation

Genes (34):
APOA1, APOA4, APOA5, APOB, APOC3, APOE, CD36, CEL, CES1, CETP, CPT1A, CPT1B, CPT2, DGAT1, DGAT2, LIPA, LIPC, LIPE, LIPF, LIPG, LPL, MGLL, MOGAT1, MOGAT2, MOGAT3,
MTTP, P4HB, PLB1, PNLIP, PNLIPRP1, PNLIPRP2, PNPLA3, PNPLA4, SLC27A1

Gene set: TG(18:3(6Z,9Z,12Z)/18:2(9Z,12Z)/22:2(13Z,16Z))
Link: http://www.hmdb.ca/metabolites/HMDB53059
